D-myo-inositol (1,3,4)-trisphosphate biosynthesis
Homo sapiens, Biocyc, Enrichment Map gene sets

Identifier: PWY-6364

Genes (15):
IPMK INPPL1 INPP5A OCRL ITPKA ITPKC SYNJ1 INPP5B INPP5K MINPP1 SYNJ2 INPP5J INPP5D PTEN ITPKB
